Organism: Homo sapiens
Source: Enrichr library DisGeNET
Set type: genes associated with a disease
Resource: https://www.disgenet.org

Genes (46):
ABHD3 ALG14 ANGPTL4 BEST1 CNN3 DAGLA DLG2 ELOVL2 ELOVL2-AS1 FADS1 FADS2 FADS3 FEN1 FGF12 GCKR HIF1AN ILKAP ITGA9 LINC00347 LINC01442 LINC01483 LIPG MYO3B MYO5B MYRF
MYRF-AS1 NTAN1 PDXDC1 PKD2L1 PNLIPRP2 PPT2-EGFL8 RAB3IL1 RBFOX1 RUNX1 SHISA9 SKA1 SNHG22 STIM2 SYCP2L SYT9 TLCD4-RWDD3 TMEM229B TMEM258 TNXB ZNF512 ZNF600

Set: Phospholipid measurement
